Transcription factor: Pax6 (paired box 6)
Species: Mus musculus
Database: TFLink, small-scale evidence

Targets (53):
- Aldh3a1 (aldehyde dehydrogenase family 3, subfamily A1): inferred by curator [TRRUST]; PMID 18436815, 29087512
- Atoh7 (atonal bHLH transcription factor 7): inferred by curator [TRRUST]; PMID 19208436, 29087512
- Bcl9 (B cell CLL/lymphoma 9): inferred by curator [TRRUST]; PMID 25184676, 29087512
- Bcl9l (B cell CLL/lymphoma 9-like): inferred by curator [TRRUST]; PMID 25184676, 29087512
- Cdk6 (cyclin dependent kinase 6): inferred by curator [TRRUST]; PMID 23622063, 29087512
- Cdkn1b (cyclin dependent kinase inhibitor 1B): inferred by curator [TRRUST]; PMID 17157287, 29087512
- Cryaa (crystallin, alpha A): inferred by curator [TRED, TRRUST]; PMID 16675956, 17202159, 29087512, 21092858
- Cryab (crystallin, alpha B): inferred by curator [TRRUST]; PMID 15522290, 12812528, 15020706, 29087512, 9651402
- Crybb1 (crystallin, beta B1): inferred by curator [TRED]; PMID 17202159
- Crybb2 (crystallin, beta B2): inferred by curator [TRED]; PMID 17202159
- Crygf (crystallin, gamma F): inferred by curator [TRED]; PMID 17202159
- Dkk3 (dickkopf WNT signaling pathway inhibitor 3): inferred by curator [TRRUST]; PMID 29087512, 22792072, 25029272
- Fgf15 (fibroblast growth factor 15): inferred by curator [TRRUST]; PMID 29087512, 22792072
- G6pc2 (glucose-6-phosphatase, catalytic, 2): chromatin immunoprecipitation assay, inferred by curator [GTRD, TRRUST]; PMID 18753309, 15180990, 29087512, 27924024
- Gcg (glucagon): chromatin immunoprecipitation assay, inferred by curator [GTRD, TRRUST]; PMID 29087512, 10478839, 27924024
- Gck (glucokinase): inferred by curator [TRRUST]; PMID 29087512, 12426319
- Hoxd4 (homeobox D4): inferred by curator [TRRUST]; PMID 17010333, 29087512
- Klrg1 (killer cell lectin-like receptor subfamily G, member 1): inferred by curator [TRRUST]; PMID 20584984, 29087512
- L1cam (L1 cell adhesion molecule): inferred by curator [TRED]; PMID 17202159
- Mab21l2 (mab-21-like 2): inferred by curator [TRRUST]; PMID 29087512, 19132093
- Maf (MAF bZIP transcription factor): chromatin immunoprecipitation assay, inferred by curator [GTRD, TRRUST]; PMID 29087512, 27924024, 14521912
- Mafa (MAF bZIP transcription factor A): inferred by curator [TRRUST]; PMID 20584984, 29087512
- Met (met proto-oncogene, receptor tyrosine kinase): inferred by curator [TRRUST]; PMID 29087512, 19651775
- Mitf (melanogenesis associated transcription factor): chromatin immunoprecipitation assay, inferred by curator [GTRD, ORegAnno, PAZAR, TRED]; PMID 17202159, 18971253, 27924024, 26578589
- Mmp9 (matrix metallopeptidase 9): inferred by curator [TRED, TRRUST]; PMID 17202159, 29087512, 10885745
- Neurog1 (neurogenin 1): inferred by curator [TRRUST]; PMID 29087512, 22077982
- Neurog2 (neurogenin 2): inferred by curator [TRRUST]; PMID 23515312, 29087512, 22077982
- Nr2e1 (nuclear receptor subfamily 2, group E, member 1): inferred by curator [TRRUST]; PMID 24073291, 29087512
- Odf2 (outer dense fiber of sperm tails 2): inferred by curator [TRRUST]; PMID 29087512, 25352170
- Palm (paralemmin): inferred by curator [TRED]; PMID 17202159
- Pax2 (paired box 2): inferred by curator [TRRUST]; PMID 11003833, 29087512
- Pcsk1 (proprotein convertase subtilisin/kexin type 1): inferred by curator [TRRUST]; PMID 24047795, 29087512, 19034419
- Pcsk2 (proprotein convertase subtilisin/kexin type 2): inferred by curator [TRRUST]; PMID 24047795, 29087512
- Pdx1 (pancreatic and duodenal homeobox 1): inferred by curator [TRRUST]; PMID 12052878, 29087512
- Plagl1 (pleiomorphic adenoma gene-like 1): inferred by curator [TRRUST]; PMID 24073291, 29087512; inferred by curator [TRRUST]; PMID 24073291, 29087512
- Rlbp1 (retinaldehyde binding protein 1): chromatin immunoprecipitation assay, inferred by curator [GTRD, TRRUST]; PMID 21996446, 29087512, 27924024
- Sfrp2 (secreted frizzled-related protein 2): inferred by curator [TRRUST]; PMID 29087512, 11222670
- Shh (sonic hedgehog signaling molecule): inferred by curator [TRRUST]; PMID 24073291, 29087512
- Shroom3 (shroom family member 3): inferred by curator [TRRUST]; PMID 29087512, 20081189
- Six3 (sine oculis-related homeobox 3): chromatin immunoprecipitation assay, inferred by curator [GTRD, TRRUST]; PMID 27924024, 12072567, 29087512, 11458394
- Sltm (SAFB-like, transcription modulator): inferred by curator [TRRUST]; PMID 29087512, 19651775
- Sost (sclerostin): inferred by curator [TRRUST]; PMID 29087512, 23529217
- Sox2 (SRY (sex determining region Y)-box 2): inferred by curator [TRRUST]; PMID 18287938, 29087512
- Sp8 (trans-acting transcription factor 8): inferred by curator [TRRUST]; PMID 24948600, 29087512
- Tcf4 (transcription factor 4): chromatin immunoprecipitation assay, inferred by curator [GTRD, ORegAnno, PAZAR, TRRUST]; PMID 26578589, 9784592, 18971253, 27924024, 29087512
- Tcf7l2 (transcription factor 7 like 2, T cell specific, HMG box): chromatin immunoprecipitation assay, inferred by curator [GTRD, TRRUST]; PMID 9784592, 29087512, 27924024
- Tff3 (trefoil factor 3, intestinal): inferred by curator [TRED]; PMID 17202159
- Tgfb2 (transforming growth factor, beta 2): chromatin immunoprecipitation assay, inferred by curator [GTRD, TRRUST]; PMID 29087512, 27924024, 19132093
- Tlr4 (toll-like receptor 4): inferred by curator [TRRUST]; PMID 15558475, 29087512
- Trim11 (tripartite motif-containing 11): inferred by curator [TRRUST]; PMID 29087512, 18628401
- Trp53 (transformation related protein 53): inferred by curator [TRRUST]; PMID 29087512, 8798491
- Vsx2 (visual system homeobox 2): inferred by curator [TRRUST]; PMID 24073291, 29087512
- Wnt7b (WNT family member 7B): inferred by curator [TRRUST]; PMID 29087512, 11222670
